Organism: Caenorhabditis elegans
Source: WormEnrichr library GO Biological Process GeneRIF
Set type: genes linked to the term through PubMed papers that mention both

Genes (44):
- ani-1 (Anillin-like protein 1)
- aptf-2 (Transcription factor aptf-2)
- aptf-4 (Transcription factor aptf-4)
- cdc-42 (Cell division control protein 42 homolog)
- ced-10 (Ras-related protein ced-10)
- ceh-16 (Homeobox protein engrailed-like ceh-16)
- crml-1 (CARMIL pleckstrin homology domain-containing protein)
- dlg-1 (Disks large homolog 1)
- dyn-1 (Dynamin)
- eff-1 (Protein kinase domain-containing protein)
- egl-15 (Myoblast growth factor receptor egl-15;receptor protein-tyrosine kinase)
- egl-43 (Zinc finger protein egl-43)
- elt-2 (Transcription factor elt-2)
- elt-7 (Transcription factor elt-7)
- frk-1 (Fer-related kinase 1)
- let-413 (PDZ domain-containing protein;Protein Scribble homolog let-413)
- let-502 (Rho-associated protein kinase let-502)
- lin-12 (lin-12/Notch intracellular domain)
- lin-44 (Abnormal cell lineage protein 44)
- mig-2 (Ras-related C3 botulinum toxin substrate 1;Signal recognition particle protein)
- paf-2 (Platelet-activating factor acetylhydrolase homolog 2)
- par-3 (PDZ domain-containing protein;Partitioning defective protein 3)
- par-6 (Partitioning defective protein 6)
- pax-3 (Paired box protein 3 homolog)
- pha-1 (F-box domain-containing protein;FTH domain-containing protein)
- plx-2 (Plexin-2)
- pxn-2 (Peroxidasin homolog pxn-2)
- rab-5 (small monomeric GTPase)
- rga-2 (Rho GTPase-activating protein 20)
- rhgf-2 (DH domain-containing protein)
- sax-3 (Protein sax-3)
- soap-1 (HEAT repeat-containing protein 5B)
- spon-1 (Spondin-1)
- ten-1 (EGF-like domain-containing protein;Teneurin-1;Tox-GHH domain-containing protein)
- toca-1 (Transducer of Cdc42-dependent actin assembly protein 1 homolog)
- toca-2 (Transducer of Cdc42-dependent actin assembly protein 2 homolog)
- trd-1 (Tetratricopeptide repeat-containing protein trd-1)
- unc-3 (Transcription factor unc-3)
- unc-73 (CRAL-TRIO domain-containing protein;DH domain-containing protein;Rho guanine nucleotide exchange factor 26;Triple functional domain protein)
- vab-1 (Ephrin receptor 1)
- vab-10 (Calponin-homology (CH) domain-containing protein;GAR domain-containing protein;Microtubule-actin cross-linking factor 1;Nesprin-1;Spectrin beta chain)
- vab-23 (C4H2-type domain-containing protein)
- zeel-1 (TIR domain-containing protein)
- zen-4 (Kinesin-like protein)

Gene set: morphogenesis of embryonic epithelium (GO:0016331)
